Organism: Homo sapiens
Source: Orphanet rare diseases and associated genes

Associated genes (5):
- CACNA2D1 (calcium voltage-gated channel auxiliary subunit alpha2delta 1): candidate gene tested, (not yet assessed) PMID:21383000
- KCNH2 (potassium voltage-gated channel subfamily H member 2): disease-causing germline mutation(s) (gain of function), PMID:15828882
- KCNJ2 (potassium inwardly rectifying channel subfamily J member 2): disease-causing germline mutation(s) (gain of function), PMID:15761194
- KCNQ1 (potassium voltage-gated channel subfamily Q member 1): disease-causing germline mutation(s) (gain of function), PMID:15159330 PMID:26346102
- SLC4A3 (solute carrier family 4 member 3): disease-causing germline mutation(s) (loss of function), PMID:29167417

Disease: Congenital short QT syndrome
A rare, genetic cardiac rhythm disease characterized by a short QTc interval on the surface electrocardiogram (ECG) with a high risk of syncope or sudden death due to malignant ventricular arrhythmia.
Identifier: ORPHA:51083
Parent terms: is a Genetic cardiac rhythm disease
